Organism: Dictyostelium discoideum
Source: Gene Ontology annotations
Aspect: biological process
Evidence codes: IEA electronic annotation

Genes annotated directly: involved in, IEA (4):
- nad11
- nad4
- nad4L
- nad5

Further genes annotated to more specific terms (25):
cox3 cxeA cxgE cxgS cyc1 cytB cytC DDB_G0267552 DDB_G0283669 DDB_G0284799 DDB_G0285021 DDB_G0293946 dgk nad7 ndufs8 ndufv1 ndufv2 roco4 sdhA sdhC sdhD ucr uqcrb uqcrh uqcrq

GO term: ATP synthesis coupled electron transport
The transfer of electrons through a series of electron donors and acceptors, generating energy that is ultimately used for synthesis of ATP.
Identifier: GO:0042773
Parent terms: is a respiratory electron transport chain; part of oxidative phosphorylation
Child terms with annotated genes: mitochondrial ATP synthesis coupled electron transport (26)
